# GOBP_POSITIVE_REGULATION_OF_T_CELL_PROLIFERATION

Organism: Homo sapiens
Source: MSigDB 2026.2.Hs, GO biological process

positive regulation of T cell proliferation

Members (84):
AGER, AIF1, ANXA1, BMI1, CCDC88B, CCL19, CCL5, CCR2, CD1D, CD209, CD24, CD274, CD276, CD28, CD3E, CD4, CD40LG, CD46, CD55, CD6, CD70, CD81, CLECL1, EBI3, EPO,
FADD, HAVCR2, HHLA2, HLA-A, HLA-DMB, HLA-DPA1, HLA-DPB1, HLA-E, HMGB1, ICOSLG, IGF1, IGF2, IGFBP2, IL12A, IL12B, IL12RB1, IL12RB2, IL15, IL18, IL1A, IL1B, IL2, IL21, IL23A, IL23R,
IL2RA, IL4, IL6, IL6ST, JAK2, LEP, LGALS9, LILRB2, MIR21, MIR30B, NCK1, NCK2, NCKAP1L, NR5A2, PNP, PPP3CA, PTPRC, PYCARD, RASAL3, SHH, SLAMF1, SLC7A1, TFRC, TGFBR2, TMIGD2,
TNFRSF13C, TNFSF4, TNFSF9, TRAF6, TYK2, VCAM1, XCL1, ZP3, ZP4

Exact source: GO:0042102
